# erythrokeratodermia variabilis et progressiva 7

Organism: Homo sapiens
Source: GenCC gene-disease validity submissions

Genes (1):
- PERP (p53 apoptosis effector related to PMP22): moderate (autosomal recessive, Ambry Genetics); strong (autosomal recessive, Labcorp Genetics (formerly Invitae)) PMID:30321533 PMID:31898316; moderate (autosomal recessive, G2P) PMID:31898316; strong (autosomal dominant, PanelApp Australia) PMID:30321533 PMID:31361044

Identifier: MONDO:0030941
